establishment of meiotic spindle localization
Xenopus tropicalis, Gene Ontology annotations

The cell cycle process in which the directed movement of the meiotic spindle to a specific location in the cell occurs.

Identifier: GO:0051295
Synonyms: establishment of meiotic spindle localisation; meiotic spindle positioning; spindle positioning involved in meiotic cell cycle
Parent terms: is a establishment of spindle localization; is a meiotic cell cycle process
Aspect: biological process
Evidence codes: IBA biological aspect of ancestor

Genes annotated directly: involved in, IBA (5):
- dennd1b (DENN/MADD domain containing 1B)
- LOC100485551 (protein spire homolog 1)
- mtrr (5-methyltetrahydrofolate-homocysteine methyltransferase reductase)
- spire1 (spire-type actin nucleation factor 1)
- spire2 (spire-type actin nucleation factor 2)
